Transcription factor: ZNF451 (zinc finger protein 451)
Species: Homo sapiens
Database: ChEA3 tissue library, hematopoietic
Content: genes co-expressed with the factor in samples of this tissue

Co-expressed genes (300):
RP11-343H5.4, AC090954.5, TMEM183AP1, MS4A2, RP11-318C24.1, RP11-529H22.1, RP11-40F6.1, RP11-738O11.13, AC018712.2, ARF1P1, RP11-686D22.3, CMB9-14B22.1, KB-1410C5.4, LRRC47, RP11-63K6.1, OR5K3, CTC-329H14.1, ADORA3, TCHP, PSMD12, ZNF559, PAQR5, SPEM1, HDC, DCAF8L1,
SLC35G2, NEK5, RP11-33B1.1, UBE2V1P10, METTL15P3, RP11-504P24.5, ADCK1, HMGN2P26, POU5F1P6, SULT1E1, CCDC97, RP11-146P2.1, CH17-262O2.1, USP8P1, CYP17A1, TRMT10B, RP11-91K8.2, GPLD1, NBPF13P, OR6C71P, ZSCAN12, PIGF, RP11-223J6.1, XKR4, SIAH3,
CCDC8, DDX52, MAS1, NDUFA5P9, SGO1P2, GEMIN8, SGPP2, LRRD1, SLC18A2, PDE4DIPP1, RP11-443P15.2, ZNF594, DLG1, LCA5, CAPRIN2, SNRNP40, IQANK1, RP11-81H14.3, MEIOC, NBPF14, PDCD4, DFFB, DNAL1, SLC28A2, POLH,
AL031601.5, SLC37A3, RHO, TRIM27, RPSAP60, CT45A11P, RP3-391O22.1, WBP2NL, PTCHD4, RP11-419M24.4, RGPD6, MBD5, KIRREL3, RP11-432M8.18, ONECUT3, EYS, UBE2Z, KPNA4, SLC29A4, PDHB, RP11-753B7.2, KIF19, RPS29P2, TMEM210, GRM7,
KLC3, AC079150.2, SPATA21, KIAA1210, OR5P3, SDHAF4, UPB1, ABCC6, FUCA1P1, RP11-99A14.1, INPP5A, EEF1A1P13, B3GALT1, MTBP, CTD-2501B8.5, RP5-849L7.1, SNAPC1, CRIPTO3, SDAD1P4, RBFOX3, AP4S1, SEPTIN7, METTL6, PDILT, C2orf92,
ASB18, SSTR2, ZNF345, KCTD9P4, TAS2R3, TAF1B, RPL23AP16, GRHL1, KLHDC1, SAP18P3, DENND10, RP11-343C2.10, RP11-282M16.1, ASGR1, ZNF850, PCCA, ZIK1P1, ACOXL, TTC22, TUBGCP4, DPF1, POU6F1, GCFC2, TVP23BP1, NPFFR1,
TMCO4, ZG16, ZNF738, RP11-15K19.2, HAUS1P2, RP11-484L7.2, RNMT, OR2A7, ATP6V0D2, DRAXIN, RP5-859M6.1, MYH7B, MOGAT3, MYT1L, ADGRF1, SPRTN, RP11-267M23.5, CERS5, TTC14, USP27X, ZNF619, AGXT, ENPP3, PCDHGA8, TARS3,
SOCS7, N4BP2L2, CEP76, KRTAP6-3, TAC4, MBD3L1, GGT6, SNTG1, ANKUB1, CENPK, AGGF1P10, ELF2, RPL7AP61, GPATCH11P1, MARCHF6, ATP6V0A2, RP11-158I9.1, RPS3AP26, RP11-360O19.5, SLC25A16, ZNF969P, ZMAT1, AC010132.11, NABP2, SAMD5,
OTOGL, CYB5A, ESYT3, NPM1P51, ZNF724, RP11-1267H10.2, FAM169BP, FNBP1P1, DCUN1D1, RPL34P1, INGX, RP11-101P17.15, CA5B, INO80D, CCDC38, OSBPL9P2, YWHAQP5, ITGA4, MPPED2, IDSP1, CHRNB4, SORBS2, MLPH, BP-21264C1.1, PSMA6P4,
SCN2B, ZNF221, MUC15, RPS2P45, NPHS1, RP11-528A10.2, TTLL7, RPSAP21, AP000687.1, FBXO27, RP4-701O16.5, HDHD2, MKRN3, KCTD19, PSPN, CCDC27, AKR1B10, RP11-206L10.8, NPIPB4, C3orf49, ELF5, AC125232.1, RP11-44F14.4, RP11-585F1.8, ANXA13,
ARHGEF4, TINCR, THOC2, MACROD2, RP11-762H8.2, RP11-5P22.1, AP000721.4, ESRRAP2, OTUD7B, ZC3H4, DNAJC24, ZBTB3, HAMP, ZNF843, MTND2P30, RIMS2, SULT2A1, HAP1, RP11-568K15.1, TMC7, IQCC, AC006499.2, SLC51A, SLC4A1AP, ADRB3,
POPDC1, SNTG2, FFAR4, RP11-52B19.10, CA13, RPL21P54, RPS6P20, ALG1L7P, FERRY3, RP11-302B13.1, TM4SF19, SRSF6, BCO2, ZNF583, DLL4, SPAG16, AC005086.1, RP11-526D8.11, AC110926.4, KCNJ5, RP11-617J18.1, ANKRD36B, RP11-77H9.1, RP5-961K14.2, RAET1E
